# arrhythmogenic right ventricular dysplasia 5

Organism: Danio rerio
Source: Alliance of Genome Resources disease annotations
Evidence codes: IEA electronic annotation

An arrhythmogenic right ventricular dysplasia that has material basis in heterozygous mutation in the TMEM43 gene on chromosome 3p25.

Associated genes (2):
- rpsa (ribosomal protein SA): implicated via orthology, IEA based on Rpsa (Mmu)
- tmem43 (transmembrane protein 43): implicated via orthology, IEA based on TMEM43 (Hsa), Tmem43 (Dme)

Identifier: DOID:0110074
Synonyms: arrhythmogenic right ventricular cardiomyopathy 5; ARRHYTHMOGENIC RIGHT VENTRICULAR CARDIOMYOPATHY, TYPE 5; arrhythmogenic right ventricular dysplasia, type 5; ARVC5; ARVD5; familial arrhythmogenic right ventricular dysplasia 5
Parent terms: is a arrhythmogenic right ventricular cardiomyopathy; is a autosomal dominant disease
